# positive regulation of cerebellar granule cell precursor proliferation

Organism: Homo sapiens
Source: miEAA, miRPathDB GO Biological process mature

microRNAs (1):
hsa-miR-326
